Organism: Drosophila melanogaster
Source: Alliance of Genome Resources disease annotations
Evidence codes: IEA electronic annotation

Associated genes (2):
- btl (breathless): implicated via orthology, IEA based on FGFR3 (Hsa), Fgfr3 (Mmu)
- htl (heartless): implicated via orthology, IEA based on FGFR3 (Hsa), Fgfr3 (Mmu)

Disease: hypochondroplasia
An osteochondrodysplasia that has material basis in mutation in the FGFR3 gene which affects ossification of cartilage and results in short limb dwarfism.
Identifier: DOID:0080041
Synonyms: HCH; hypochondrodysplasia
Parent terms: is a autosomal dominant disease; is a osteochondrodysplasia; is a Congenital Limb Deformities; is a Lordosis; is a Dwarfism
